GO term: L-kynurenine:glyoxylate transaminase activity
Species: Xenopus laevis
Database: Gene Ontology annotations
Description: Catalysis of the reaction: L-kynurenine + glyoxylate = 4-(2-aminophenyl)-2,4-dioxobutanoate + glycine.
Identifier: GO:0047315
Synonyms: kynurenine-glyoxylate aminotransferase activity; kynurenine-glyoxylate transaminase activity
Parent terms: is a transaminase activity
Aspect: molecular function
Evidence codes: IEA electronic annotation

Genes annotated directly: enables, IEA (5):
kyat1.L aadat.L aadat.S kyat3.S kyat3.L
